Organism: Homo sapiens
Source: Harmonizome dataset HMDB Metabolites of Enzymes
Set type: metabolite
Association: protein-metabolite associations by manual literature curation
Measurement: association by literature curation

Genes (34):
APOA1 APOA4 APOA5 APOB APOC3 APOE CD36 CEL CES1 CETP CPT1A CPT1B CPT2 DGAT1 DGAT2 LIPA LIPC LIPE LIPF LIPG LPL MGLL MOGAT1 MOGAT2 MOGAT3
MTTP P4HB PLB1 PNLIP PNLIPRP1 PNLIPRP2 PNPLA3 PNPLA4 SLC27A1

Gene set: TG(22:5(4Z,7Z,10Z,13Z,16Z)/20:4(8Z,11Z,14Z,17Z)/20:5(5Z,8Z,11Z,14Z,17Z))
Link: http://www.hmdb.ca/metabolites/HMDB55113
